Organism: Bos taurus
Source: Gene Ontology annotations
Aspect: biological process
Evidence codes: IDA direct assay; IEA electronic annotation

Genes annotated directly (4):
- POLD2 (DNA polymerase delta 2, accessory subunit): involved in, IDA PMID:10751307; IEA
- POLD1 (DNA polymerase delta 1, catalytic subunit): involved in, IDA PMID:10751307; IEA
- POLD3 (DNA polymerase delta 3, accessory subunit): involved in, IDA PMID:10751307; IEA
- POLD4 (DNA polymerase delta 4, accessory subunit): involved in, IDA PMID:10751307

Genes annotated directly: involved in, IEA (21):
REV3L POLA1 POLB POLK LIG1 LIG3 DNTT A0ABI0P1G1 TERT A0ABI0NTA4 POLG REV1 POLG2 A0ABI0NQN4 A0ABI0P1R5 POLM LIG4 POLL LYRM1 A0ABI0NR23 BABAM2

Further genes annotated to more specific terms (33):
- ACD (ACD shelterin complex subunit and telomerase recruitment factor)
- ADGB (androglobin)
- CDKN2D (cyclin dependent kinase inhibitor 2D)
- DTL (denticleless E3 ubiquitin protein ligase homolog)
- FAAP20 (FA core complex associated protein 20)
- GAR1 (GAR1 ribonucleoprotein)
- HMBOX1 (homeobox containing 1)
- HROB (homologous recombination factor with OB-fold)
- MAD2L2 (mitotic arrest deficient 2 like 2)
- NHP2 (NHP2 ribonucleoprotein)
- PARP10 (poly(ADP-ribose) polymerase family member 10)
- PCLAF (PCNA clamp associated factor)
- PCNA (proliferating cell nuclear antigen)
- POLE (DNA polymerase epsilon, catalytic subunit)
- POLE2 (DNA polymerase epsilon 2, accessory subunit)
- POLH (DNA polymerase eta)
- POLI (DNA polymerase iota)
- POLN (DNA polymerase nu)
- POLQ (DNA polymerase theta)
- POT1 (protection of telomeres 1)
- PRIMPOL (primase and DNA directed polymerase)
- PTGES3 (prostaglandin E synthase 3)
- RAD50 (RAD50 double strand break repair protein)
- SIRT1 (sirtuin 1)
- SPATA22 (spermatogenesis associated 22)
- SPRTN (SprT-like N-terminal domain)
- TEP1 (telomerase associated protein 1)
- TERF2 (telomeric repeat binding factor 2)
- VCP (valosin containing protein)
- WRAP53 (WD repeat containing antisense to TP53)
- WRN (WRN RecQ like helicase)
- XRCC5 (X-ray repair cross complementing 5)
- ZBTB1 (zinc finger and BTB domain containing 1)

GO term: DNA biosynthetic process
The biosynthetic process resulting in the formation of DNA.
Identifier: GO:0071897
Synonyms: DNA anabolism; DNA biosynthesis; DNA formation; DNA synthesis
Parent terms: is a DNA metabolic process; is a nucleic acid biosynthetic process
Child terms with annotated genes: DNA synthesis involved in DNA repair (10); RNA-templated DNA biosynthetic process (21); DNA synthesis involved in DNA replication (18)
